GO term: microspike assembly
Species: Bos taurus
Database: Gene Ontology annotations
Description: Formation of a microspike, a dynamic, actin-rich projection extending from the surface of a migrating animal cell.
Identifier: GO:0030035
Synonyms: microspike biosynthesis; microspike formation
Parent terms: is a plasma membrane bounded cell projection assembly
Aspect: biological process
Evidence codes: IEA electronic annotation

Genes annotated directly (1):
- ACTN2 (actinin alpha 2): involved in, IEA
